trunk curl
Mus musculus, Mouse Genome Informatics, Mammalian Phenotype annotations of single-gene genotypes

posture of the trunk in a curled position

Identifier: MP:0001512
Parent terms: is a abnormal posture

Genes whose perturbation gives this phenotype (48):
- Ascc2 (activating signal cointegrator 1 complex subunit 2): Ascc2<tm1a(EUCOMM)Wtsi>/Ascc2<+>
- baln2: baln2/baln2
- baln3: baln3/baln3
- Camsap3 (calmodulin regulated spectrin-associated protein family, member 3): Camsap3<tm1a(EUCOMM)Wtsi>/Camsap3<tm1a(EUCOMM)Wtsi>
- Ccnd2 (cyclin D2): Ccnd2<tm1b(KOMP)Mbp>/Ccnd2<tm1b(KOMP)Mbp>
- Cdh23 (cadherin related 23 (otocadherin)): Cdh23<tm2b(EUCOMM)Wtsi>/Cdh23<tm2b(EUCOMM)Wtsi>
- Chd7 (chromodomain helicase DNA binding protein 7): Chd7<Whi>/Chd7<+> PMID:36232804
- Chrng (cholinergic receptor, nicotinic, gamma polypeptide): Chrng<tm2(Chrne)Vwi>/Chrng<tm2(Chrne)Vwi> PMID:21305030
- Cib3 (calcium and integrin binding family member 3): Cib3<em1(IMPC)H>/Cib3<em1(IMPC)H>
- Crim1 (cysteine rich transmembrane BMP regulator 1): Crim1<em1(IMPC)Wtsi>/Crim1<+>
- Cyba (cytochrome b-245, alpha polypeptide): Cyba<tm1a(EUCOMM)Wtsi>/Cyba<tm1a(EUCOMM)Wtsi>
- Dcbld2 (discoidin, CUB and LCCL domain containing 2): Dcbld2<tm1a(KOMP)Wtsi>/Dcbld2<tm1a(KOMP)Wtsi>
- Dnaaf4 (dynein axonemal assembly factor 4): Dnaaf4<tm1b(EUCOMM)Hmgu>/Dnaaf4<+>
- Dscam (DS cell adhesion molecule): Dscam<2J>/Dscam<2J> PMID:20715164
- Elmod1 (ELMO/CED-12 domain containing 1): Elmod1<tm1b(EUCOMM)Hmgu>/Elmod1<tm1b(EUCOMM)Hmgu>
- Fbxo45 (F-box protein 45): Fbxo45<tm1Kei>/Fbxo45<tm1Kei> PMID:19398581
- Fdxacb1 (ferredoxin-fold anticodon binding domain containing 1): Fdxacb1<tm1.1(KOMP)Vlcg>/Fdxacb1<tm1.1(KOMP)Vlcg>
- Frrs1l (ferric-chelate reductase 1 like): Frrs1l<tm1b(EUCOMM)Hmgu>/Frrs1l<tm1b(EUCOMM)Hmgu>
- Gabra2 (gamma-aminobutyric acid type A receptor subunit alpha 2): Gabra2<em1(IMPC)H>/Gabra2<em1(IMPC)H>
- Gena119: Gena119/Gena119<+>
- Herc3 (hect domain and RLD 3): Herc3<tm1a(EUCOMM)Wtsi>/Herc3<tm1a(EUCOMM)Wtsi>
- Kcne1 (potassium voltage-gated channel, Isk-related subfamily, member 1): Kcne1<tm1b(EUCOMM)Hmgu>/Kcne1<tm1b(EUCOMM)Hmgu>
- Kctd1 (potassium channel tetramerisation domain containing 1): Kctd1<Mhdahst014>/Kctd1<+> PMID:28818080
- Lepr (leptin receptor): Lepr<tm1b(EUCOMM)Wtsi>/Lepr<tm1b(EUCOMM)Wtsi>
- Lmod2 (leiomodin 2 (cardiac)): Lmod2<Tn(pb-Act-RFP)1.1Zhu>/Lmod2<Tn(pb-Act-RFP)1.1Zhu> PMID:27274810
- Memo1 (mediator of cell motility 1): Memo1<tm1a(EUCOMM)Wtsi>/Memo1<+>
- Mier1 (MEIR1 treanscription regulator): Mier1<tm1a(EUCOMM)Wtsi>/Mier1<tm1a(EUCOMM)Wtsi>
- Mta3 (metastasis associated 3): Mta3<tm3a(KOMP)Wtsi>/Mta3<+>
- Myo7a (myosin VIIA): Myo7a<ewaso>/Myo7a<ewaso> PMID:23251483; Myo7a<tm1a(EUCOMM)Wtsi>/Myo7a<tm1a(EUCOMM)Wtsi>
- Mysm1 (myb-like, SWIRM and MPN domains 1): Mysm1<tm1a(KOMP)Wtsi>/Mysm1<tm1a(KOMP)Wtsi>
- Ndufs4 (NADH:ubiquinone oxidoreductase core subunit S4): Ndufs4<tm1.1Rpa>/Ndufs4<tm1.1Rpa> PMID:20534480
- Npr2 (natriuretic peptide receptor 2): Npr2<em1(IMPC)H>/Npr2<em1(IMPC)H>
- Nptn (neuroplastin): Nptn<pitch>/Nptn<pitch> PMID:26740663
- Nrxn2 (neurexin II): Nrxn2<em1(IMPC)H>/Nrxn2<em1(IMPC)H>
- Nsd3 (nuclear receptor binding SET domain protein 3): Nsd3<tm1b(EUCOMM)Hmgu>/Nsd3<+>
- Ogfod3 (2-oxoglutarate and iron-dependent oxygenase domain containing 3): Ogfod3<tm1b(KOMP)Wtsi>/Ogfod3<tm1b(KOMP)Wtsi>
- Pex2 (peroxisomal biogenesis factor 2): Pex2<tm1Plf>/Pex2<tm1Plf> PMID:9382874
- Phyh (phytanoyl-CoA hydroxylase): Phyh<tm1Safe>/Phyh<tm1Safe> PMID:19004801
- Pycr2 (pyrroline-5-carboxylate reductase family, member 2): Pycr2<tm1a(EUCOMM)Wtsi>/Pycr2<tm1a(EUCOMM)Wtsi>
- Slc12a5 (solute carrier family 12, member 5): Slc12a5<tm1Tjj>/Slc12a5<tm1Tjj> PMID:11395011
- Smurf1 (SMAD specific E3 ubiquitin protein ligase 1): Smurf1<tm1b(EUCOMM)Wtsi>/Smurf1<+>
- Sox14 (SRY (sex determining region Y)-box 14): Sox14<em1(IMPC)Ccpcz>/Sox14<em1(IMPC)Ccpcz>
- Spns2 (SPNS lysolipid transporter 2, sphingosine-1-phosphate): Spns2<tm1b(KOMP)Wtsi>/Spns2<tm1b(KOMP)Wtsi>
- Strbp (spermatid perinuclear RNA binding protein): Strbp<em1(IMPC)Hmgu>/Strbp<em1(IMPC)Hmgu>
- Tfeb (transcription factor EB): Tfeb<tm1b(EUCOMM)Wtsi>/Tfeb<+>
- Timd6 (T cell immunoglobulin and mucin domain containing 6): Timd6<tm1b(KOMP)Wtsi>/Timd6<+>
- Tor1a (torsin family 1, member A (torsin A)): Tor1a<tm1Calak>/Tor1a<tm1Calak> PMID:27168150
- Ush1c (USH1 protein network component harmonin): Ush1c<tm1a(KOMP)Wtsi>/Ush1c<tm1a(KOMP)Wtsi>
